mitochondrial large ribosomal subunit
Nakaseomyces glabratus CBS 138, Gene Ontology annotations

The larger of the two subunits of a mitochondrial ribosome. Two sites on the ribosomal large subunit are involved in translation: the aminoacyl site (A site) and peptidyl site (P site).

Identifier: GO:0005762
Parent terms: is a organellar large ribosomal subunit; is a mitochondrial protein-containing complex; part of mitochondrial ribosome
Aspect: cellular component
Evidence codes: ISO sequence orthology

Genes annotated directly (1):
- LSU: part of, ISO PMID:12527359
